Organism: Homo sapiens
Source: miEAA, NPInter mature

microRNAs (6):
hsa-miR-124-3p, hsa-miR-1260a, hsa-miR-1260b, hsa-miR-1293, hsa-miR-28-3p, hsa-miR-3194-5p

microRNA set: CLEC10A
